Organism: Homo sapiens
Source: Harmonizome dataset Pathway Commons Protein-Protein Interactions
Set type: interacting protein
Association: protein-protein associations from low-throughput or high-throughput protein-protein interaction data
Measurement: association by data aggregation

Genes (2):
- CHRNB4 (cholinergic receptor nicotinic beta 4 subunit)
- UBQLN1 (ubiquilin 1)

Gene set: CHRNA3
cholinergic receptor, nicotinic, alpha 3 (neuronal). This locus encodes a member of the nicotinic acetylcholine receptor family of proteins. Members of this family of proteins form pentameric complexes comprised of both alpha and beta subunits. This locus encodes an alpha-type subunit, as it contains characteristic adjacent cysteine residues. The encoded protein is a ligand-gated ion channel that likely plays a role in neurotransmission. Polymorphisms in this gene have been associated with an increased risk of smoking initiation and an increased susceptibility to lung cancer. Alternatively spliced transcript variants have been described. [provided by RefSeq, Nov 2009] (NCBI Entrez Gene Database, 1136)
Link: http://www.ncbi.nlm.nih.gov/gene/1136
